chondrodysplasia Blomstrand type
Xenopus laevis, Alliance of Genome Resources disease annotations

An osteochondrodysplasia that is characterized by rapid endochondral bone maturation, short limbs, dwarfism and prenatal lethality, has material basis in autosomal recessive inheritance of mutation in the PTH1R gene.

Identifier: DOID:0060387
Synonyms: Blomstrand lethal chondrodysplasia; Blomstrand lethal osteochondrodysplasia; Blomstrand osteochondrodysplasia; Blomstrand syndrome; BOCD; lethal congenital dwarfism with accelerated skeletal maturation
Parent terms: is a hereditary multiple exostoses; is a osteochondrodysplasia
Evidence codes: IEA electronic annotation

Associated genes (2):
- pth1r.S (parathyroid hormone 1 receptor S homeolog): implicated via orthology, IEA based on PTH1R (Hsa)
- pth1r.L (parathyroid hormone 1 receptor L homeolog): implicated via orthology, IEA based on PTH1R (Hsa)
